breast giant fibroadenoma
Homo sapiens, Harmonizome dataset DISEASES Text-mining Gene-Disease Association Evidence Scores

Set type: disease
Association: gene-disease associations from automated text-mining of biomedical literature
Measurement: association by text-mining

Genes (10):
PARVA BCS1L LAX1 IFNG PMS2 ESR2 WT1 BRCA2 CD44 AR
